single fertilization
Canis lupus familiaris, Gene Ontology annotations

The union of male and female gametes to form a zygote.

Identifier: GO:0007338
Parent terms: is a fertilization
Child terms with annotated genes: acrosome reaction (15); penetration of zona pellucida (1); fusion of sperm to egg plasma membrane involved in single fertilization (25); egg activation (6); sperm-egg recognition (31); female pronucleus assembly (1)
Aspect: biological process
Evidence codes: IBA biological aspect of ancestor; IEA electronic annotation

Genes annotated directly: involved in, IBA; IEA (7):
- CCDC136 (coiled-coil domain containing 136)
- CECR2 (CECR2 histone acetyl-lysine reader)
- PRND (prion like protein doppel)
- TEX46 (testis expressed 46)
- TRPC2 (transient receptor potential cation channel subfamily C member 2)
- TRPC6 (transient receptor potential cation channel subfamily C member 6)
- TRPC7 (transient receptor potential cation channel subfamily C member 7)

Genes annotated directly: involved in, IEA (11):
- ACR (acrosin)
- ADCY3 (adenylate cyclase 3)
- CD9 (CD9 molecule)
- FETUB (fetuin B)
- HEXB (hexosaminidase subunit beta)
- IZUMO1R (IZUMO1 receptor, JUNO)
- LOC102156626 (membrane cofactor protein-like)
- NPR2 (natriuretic peptide receptor 2)
- SPA17 (sperm autoantigenic protein 17)
- SPAM1 (sperm adhesion molecule 1)
- TRPC3 (transient receptor potential cation channel subfamily C member 3)

Further genes annotated to more specific terms (53):
A0A8I3MHS7 A0A8I3N5K8 A0A8I3NU22 A0A8I3P6E3 A0A8I3PRP0 ABHD2 ADAM18 ADAM1A ADAM2 ASTL DCST1 EQTN FER1L5 FIMP1 FREY1 IFTAP IZUMO1 LOC119868914 LOC119875695 LOC119877581 LOC475575 LOC476816 LOC480492 LOC482849 LOC607729
LOC609612 LYZL4 MYH9 PLCZ1 PRSS55 RAB3A RIMS1 SOFU1 SPACA3 SPACA4 SPACA5 SPACA6 SPATA46 SPESP1 SPPL2C SYT6 SYT8 TEX101 TMEM81 TMEM95 TNP2 TRIM36 WEE2 ZP2 ZP3
ZP4 ZPBP ZPBP2
